GO term: choline transmembrane transporter activity
Species: Drosophila melanogaster
Database: Gene Ontology annotations
Description: Enables the transfer of choline from one side of a membrane to the other. Choline (2-hydroxyethyltrimethylammonium) is an amino alcohol that occurs widely in living organisms as a constituent of certain types of phospholipids and in the neurotransmitter acetylcholine.
Identifier: GO:0015220
Synonyms: choline permease activity
Parent terms: is a transmembrane transporter activity
Child terms with annotated genes: choline:sodium symporter activity (1)
Aspect: molecular function
Evidence codes: IDA direct assay; IEA electronic annotation; ISS sequence or structural similarity

Genes annotated directly (2):
- ChT (Choline transporter): enables, ISS; IEA
- SLC22A (SLC22A family member): enables, IDA PMID:27146270
